cyclin-dependent protein kinase activity
Homo sapiens, miEAA, miRPathDB GO Molecular function mature

microRNAs (59):
hsa-let-7i-3p, hsa-miR-138-5p, hsa-miR-200a-3p, hsa-miR-221-3p, hsa-miR-103a-3p, hsa-miR-22-3p, hsa-miR-4278, hsa-miR-29a-3p, hsa-miR-6730-3p, hsa-miR-15b-5p, hsa-miR-302a-3p, hsa-miR-155-5p, hsa-miR-4750-3p, hsa-miR-877-5p, hsa-miR-503-5p, hsa-miR-135a-5p, hsa-miR-4256, hsa-miR-582-5p, hsa-miR-15a-5p, hsa-miR-206, hsa-miR-152-3p, hsa-miR-708-5p, hsa-miR-494-3p, hsa-miR-519b-3p, hsa-miR-26b-5p,
hsa-miR-497-5p, hsa-let-7b-5p, hsa-miR-193b-3p, hsa-miR-429, hsa-miR-451a, hsa-miR-145-5p, hsa-let-7a-5p, hsa-miR-198, hsa-miR-1-5p, hsa-miR-203a-5p, hsa-miR-519c-3p, hsa-miR-34a-5p, hsa-miR-95-3p, hsa-miR-195-5p, hsa-miR-205-5p, hsa-miR-574-3p, hsa-miR-92a-3p, hsa-miR-133b, hsa-miR-6132, hsa-miR-4505, hsa-let-7c-5p, hsa-miR-6765-5p, hsa-miR-519a-3p, hsa-miR-181a-5p, hsa-miR-29b-3p,
hsa-miR-493-5p, hsa-miR-449a, hsa-miR-5787, hsa-miR-196a-5p, hsa-miR-222-3p, hsa-miR-6836-5p, hsa-miR-92a-1-5p, hsa-miR-200c-3p, hsa-miR-16-5p
